postsynaptic actin cytoskeleton organization
Homo sapiens, SynGO expert annotations, shown on human orthologs

Identifier: GO:0098974
Parent terms: under postsynaptic cytoskeleton organization

Genes annotated directly (22):
- ABI2 (abl interactor 2): (Cultured neurons, Genetic transformation, Antibody, Confocal) PMID 15572692
- ACTR3 (actin related protein 3): (Cultured neurons, RNAi / shRNA, Wide-field fluorescence) PMID 18430734
- ADGRB1 (adhesion G protein-coupled receptor B1): (Cultured neurons, RNAi / shRNA, Over-expression, Antibody, Confocal, IP + WB/MSMS, Y2H) PMID 23595754
- ARF1 (ARF GTPase 1): (Cultured neurons, RNAi / shRNA, Confocal, Fluorescence recovery after photobleaching) PMID 23889934
- ARHGEF7 (Rho guanine nucleotide exchange factor 7): (Cultured neurons, RNAi / shRNA, Confocal) PMID 25284783
- CPNE6 (copine 6): (Intact tissue, Cultured neurons, Non-neuronal tissue, Genetic transformation, Antagonist / agonist, Antibody, Wide-field fluorescence, Field recordings, Biochemical fractionation) PMID 27194588
- DBN1 (drebrin 1): (Cultured neurons, RNAi / shRNA, Over-expression, Wide-field fluorescence) PMID 12878700
- DBNL (drebrin like): (Cultured neurons, RNAi / shRNA, Over-expression, Confocal) PMID 18829961
- EZR (ezrin): (Cultured neurons, RNAi / shRNA, Antibody, Confocal) PMID 29720403
- FARP1 (FERM, ARH/RhoGEF and pleckstrin domain protein 1): (Cultured neurons, RNAi / shRNA, Over-expression, Confocal, FRET) PMID 23209303
- FRMPD4 (FERM and PDZ domain containing 4): (Cultured neurons, RNAi / shRNA, Over-expression, Confocal, Whole-cell patch clamp, IP + WB/MSMS) PMID 19118189
- MYH10 (myosin heavy chain 10): (Cultured neurons, RNAi / shRNA, Confocal) PMID 25220605
- NOS1AP (nitric oxide synthase 1 adaptor protein): (Cultured neurons, Non-neuronal tissue, Over-expression, Confocal, Whole-cell patch clamp, Western blot) PMID 26869880
- PPP1R9A (protein phosphatase 1 regulatory subunit 9A): (Intact tissue, Over-expression, Two-photon microscopy, Fluorescence recovery after photobleaching) PMID 15473970
- RAC1 (Rac family small GTPase 1): (Cultured neurons, Over-expression, Antagonist / agonist, Confocal) PMID 25284783
- RAC3 (Rac family small GTPase 3): (Intact tissue, Over-expression, Antibody, Confocal, Whole-cell patch clamp, IP + WB/MSMS) PMID 21297961
- ROCK2 (Rho associated coiled-coil containing protein kinase 2): (Intact tissue, Cultured neurons, Genetic transformation, Electron Microscopy, Confocal, Field recordings) PMID 18718479
- SH3GL2 (SH3 domain containing GRB2 like 2, endophilin A1): (Cultured neurons, RNAi / shRNA, Confocal, Whole-cell patch clamp) PMID 25771685
- SIPA1L1 (signal induced proliferation associated 1 like 1): (Cultured neurons, Non-neuronal tissue, Over-expression, Confocal) PMID 11502259
- SRCIN1 (SRC kinase signaling inhibitor 1): (Cultured neurons, RNAi / shRNA, Over-expression, Confocal, Whole-cell patch clamp) PMID 25771685
- WASF2 (WASP family member 2): (Cultured neurons, Over-expression, Confocal) PMID 15673667
- WASL (WASP like actin nucleation promoting factor): (Cultured neurons, RNAi / shRNA, Over-expression, Antagonist / agonist, Wide-field fluorescence) PMID 18430734
